Transcription factor: IRX2 (iroquois homeobox 2)
Species: Homo sapiens
Database: ChEA3 tissue library, retina
Content: genes co-expressed with the factor in samples of this tissue

Co-expressed genes (299):
NSG1, CHRNB3, EBF1, EBF3, STMN2, TFAP2D, ISL1, NKAIN1, POU6F2, GAP43, FAM131B, SMIM18, RFPL4B, LRFN5, OLFM1, INA, ELAVL2, REEP1, FGFBP3, TUBA1A, POU4F1, CPNE9, MLLT11, P2RX3, KLHL1,
FNDC5, PRPH, DPYSL5, ELAVL3, HMGCS1, NHLH2, RIT2, POU2F2, C14orf132, LRRC55, XPR1, GNG2, RTN1, EOMES, TMEM178A, SNCA, CRMP1, FSTL4, SCUBE3, HMGCR, FAR2, KLF7, TAC1, CNIH2, CNR1,
HS3ST5, ELAVL4, CCDC184, POU4F3, FKBP1B, SYT7, SLC18A2, CACNG4, CTC-278L1.1, SEPTIN3, SHISA7, NOVA2, KIF5C, NAGK, CRABP1, MSTN, ATAT1, BARHL2, ATL1, SLIT1, RBPMS2, S1PR3, RUSC1, CD200, RBPMS,
POU4F2, STX7, GABBR1, SEZ6L, DACH2, PSD2, FERD3L, CALM2, ACAT2, FXYD6, MAPK10, STMN4, TOX, MAPT, ADD2, AGPAT4, PGM2L1, TMEM169, RIMS3, ISLR2, RP11-182J1.14, HCN3, GDAP1L1, CBLN2, FXYD7,
CCNA1, GAB2, SYT13, DPYSL3, TMEM121B, WASF1, ADAM11, RNF10P1, MTCYBP21, RAB15, STMN1, TMSB15A, NCAN, MAP6, NXF4, MTND6P21, CD24, RNF175, GPR149, ZFTA, CUX2, MSANTD3-TMEFF1, ATOH7, NMNAT2, PLEKHA6,
FYN, JAKMIP2, CCER2, SIX3, TLE4, TMEM35A, DRP2, PKIA, VANGL2, ONECUT2, BRINP2, PRRT2, MACROH2A2, RAB6B, SHISA6, LPAR2, FOXN4, EPHB1, JPH4, GRIA2, DCX, PAX6, LGI2, KIAA0408, INSRR,
MARCKSL1, FGF9, SIT1, RP11-385J1.3, PIRT, HEY1, PTCH1, ACTL6B, ZCCHC12, TMEM132D, CELF5, SLC17A6, KCNQ2, MAGEE2, PPP1R14C, ADCYAP1, TUBB2B, INPP5F, CCL1, LGR5, PTPRO, ZC2HC1A, NALF2, DNMT3B, DTX4,
FRRS1L, SBK1, CTD-2335O3.2, IGLON5, TEKT1, CTNND2, PTF1A, CYRIA, NASP, RP11-12L8.2, SLIT2, GDI1, TDRD10, IPMKP1, SAA3P, ZNF521, GPR173, SEMA6A, RP11-166N6.1, NUDT11, BHMT, KLHL14, RAB2B, DNAI1, MAGED4B,
RBFOX2, FNBP1L, CLVS2, GLI1, CDH20, BASP1, PBX2, SLC6A2, RP13-685P2.8, TRH, ZHX2, MEAF6, TRIM45, CHD4, TENM3, GTF2IP4, LRRN3, ALPK3, RPL31P54, FAM241B, BCL7A, TAGLN3, H2BW2, RP11-166N6.3, DYNC1I2,
CEP15, CNTN2, COCH, AKAP6, MEX3A, PRSS46P, TSPYL4, ZDHHC11, NOVA1, ZNF804A, EFNA3, BCL9, RP11-79D8.2, ZDHHC11B, SLC7A3, TP53I11, ZNF711, RP11-96L14.8, HNRNPA1, MAGED4, TUBB, BMERB1, VSTM2L, CACNB1, PLEKHG1,
SOBP, NLGN3, GPR161, SCRT2, HMGN2P15, PNMA3, MSH5-SAPCD1, VASH2, SPSB4, KCTD16, SESTD1, MTNR1A, FAXC, PAK5, RP11-57G22.1, SERP2, TENM4, NDUFA5P8, SQLE, RP11-446H18.1, FAR2P2, RAB6A, ARHGAP21, ASTN1, TMSB15B,
HCRT, UPF3A, RP11-248C1.3, COL9A1, GRM3, GREB1, SH3BGRL2, PIP4K2B, MAPK8, HMGB3, HNRNPA1L2, HSPA12A, WDR48, SOX3, ZSWIM5, TEX26, PLCH1, RP3-403A15.5, RNF144A, ZNF512, SLC4A8, TSTD2, RALGPS1, DLX1
